heme
Homo sapiens, Harmonizome dataset GeneRIF Biological Term Annotations

A heme is any tetrapyrrolic chelate of iron. (Chemical Entities of Biological Interest Ontology, CHEBI_30413)

Set type: biological term
Association: gene-biological term associations from literature-supported statements describing functions of genes
Measurement: association by literature curation

Genes (158):
NGB BCR SLC46A1 IL1B IL19 YWHAZ GSTP1 NOX1 FXN RORA DUOX2 LCN2 HSPA1A VEGFA HPX SHMT1 SLC25A39 MIR210 PPARD GUCY1A1 F3 CYP2C9 COX15 MAPK14 FOXP3
CBS CXCL8 F8 NR1I3 WARS1 ATF1 SERPINA1 TMEM14C ALAS1 HSP90AA1 MYD88 JAK2 F2R ELAVL1 CACNA1C ABCB6 CYP19A1 TFRC COX4I1 SLC48A1 IL13 HCCS HIF1A CTH HEBP1
CALCA ERGIC2 TDO2 MB HMOX1 CYP2E1 MPO XPO1 HBB NR1I2 CYP2C8 PTGDR F9 DGCR8 CYCS MAFK HBA2 NGF MAPK3 APP FGF10 CYBRD1 NR1D2 EGR1 GLRX5
ABCB10 MIR122 MAPK1 IL6 MT3 POR PGRMC1 ALB GUCY1B1 FLVCR1 SUOX BACH1 STC2 CYP1A1 NCOR1 HFE KCNK3 NFE2L2 BLVRA TARDBP HMOX2 NOS2 LONP1 HBG2 HBA1
CYP2D6 GH1 IBA57 GAPDH CACNA1H SLC22A4 CD163 DUOX1 FECH HMMR CCND1 CYP2B6 CYB561D2 TNF F2RL2 CYBA RNF139 KEAP1 BACH2 SP1 PIK3CA PTGS2 TLR2 ISCA1 IL1A
CYB5R4 GSK3B ABCG2 ALAD AMBP ALAS2 ATP6V0C PF4 TGFB1 AHSP NR1D1 NQO1 COX10 MMP9 JUNB CYGB MAT2A CPOX NCOA3 TXN CAV1 IL10 SURF1 JUND NOX4
NOS3 FLVCR2 SRC PTGIS CYP11B1 CCL2 IDO1 IAPP
